# mitochondrial protein processing (GO:0034982)

Organism: Homo sapiens
Source: miEAA, GO Annotations indirect mature

microRNAs (115):
- hsa-miR-504-3p
- hsa-miR-6734-5p
- hsa-miR-887-5p
- hsa-miR-6499-3p
- hsa-miR-3122
- hsa-miR-500b-5p
- hsa-miR-6780a-5p
- hsa-miR-4673
- hsa-miR-6499-5p
- hsa-miR-6821-3p
- hsa-miR-30c-2-3p
- hsa-miR-200a-3p
- hsa-miR-519e-3p
- hsa-miR-4312
- hsa-miR-500a-5p
- hsa-miR-6875-5p
- hsa-miR-3663-5p
- hsa-miR-6715b-3p
- hsa-miR-320a-3p
- hsa-miR-15a-5p
- hsa-miR-362-5p
- hsa-miR-6131
- hsa-miR-6130
- hsa-miR-1304-5p
- hsa-miR-6089
- hsa-miR-3178
- hsa-miR-4284
- hsa-miR-3652
- hsa-miR-331-3p
- hsa-miR-31-5p
- hsa-miR-501-5p
- hsa-miR-1228-3p
- hsa-miR-1273h-5p
- hsa-miR-1914-5p
- hsa-miR-6804-5p
- hsa-miR-7106-5p
- hsa-miR-615-3p
- hsa-miR-151a-5p
- hsa-miR-3135b
- hsa-miR-335-3p
- hsa-miR-6133
- hsa-miR-6745
- hsa-miR-4728-5p
- hsa-miR-4781-3p
- hsa-miR-151b
- hsa-miR-4510
- hsa-miR-5698
- hsa-miR-143-5p
- hsa-miR-342-3p
- hsa-miR-125a-5p
- hsa-miR-6883-5p
- hsa-miR-6785-5p
- hsa-miR-6834-5p
- hsa-miR-3165
- hsa-miR-6129
- hsa-miR-149-3p
- hsa-miR-515-3p
- hsa-miR-6848-3p
- hsa-miR-6127
- hsa-miR-6819-3p
- hsa-miR-372-5p
- hsa-miR-4716-5p
- hsa-miR-6788-5p
- hsa-miR-588
- hsa-miR-1207-5p
- hsa-miR-4645-5p
- hsa-miR-187-3p
- hsa-miR-30c-1-3p
- hsa-miR-3126-5p
- hsa-miR-371a-5p
- hsa-miR-8055
- hsa-miR-30b-3p
- hsa-miR-423-3p
- hsa-miR-24-3p
- hsa-miR-10a-5p
- hsa-miR-4755-3p
- hsa-miR-374a-5p
- hsa-miR-6799-5p
- hsa-miR-6779-5p
- hsa-miR-21-5p
- hsa-miR-4779
- hsa-miR-33b-3p
- hsa-miR-3689a-3p
- hsa-miR-4427
- hsa-miR-141-3p
- hsa-miR-3187-3p
- hsa-miR-16-5p
- hsa-miR-363-5p
- hsa-miR-450a-1-3p
- hsa-miR-383-3p
- hsa-miR-1226-5p
- hsa-miR-192-5p
- hsa-miR-6843-3p
- hsa-miR-5693
- hsa-miR-6877-3p
- hsa-miR-3689b-3p
- hsa-miR-26b-5p
- hsa-miR-6790-3p
- hsa-miR-2682-3p
- hsa-miR-548s
- hsa-miR-4701-5p
- hsa-miR-3689c
- hsa-miR-4430
- hsa-miR-4435
- hsa-miR-215-5p
- hsa-miR-6781-3p
- hsa-miR-6836-3p
- hsa-miR-7977
- hsa-miR-4679
- hsa-miR-3913-5p
- hsa-miR-6513-5p
- hsa-miR-1915-5p
- hsa-miR-122-5p
- hsa-miR-3152-5p
- hsa-miR-3664-5p
